# intracellular distribution of mitochondria

Organism: Bos taurus
Source: Gene Ontology annotations
Aspect: biological process
Evidence codes: IBA biological aspect of ancestor; IEA electronic annotation

Any process that establishes the spatial arrangement of mitochondria within the cell.

Genes annotated directly (4):
- ARMC1 (armadillo repeat containing 1): involved in, IEA
- CLUH (clustered mitochondria homolog): involved in, IBA
- DNM1L (dynamin 1 like): involved in, IBA; IEA
- LRRK2 (leucine rich repeat kinase 2): involved in, IEA

Identifier: GO:0048312
Synonyms: mitochondria positioning within cell; mitochondrion positioning within cell
Parent terms: is a mitochondrion distribution
